triglyceride lipase activity
Homo sapiens, Harmonizome dataset GO Molecular Function Annotations 2015

Catalysis of the reaction: triacylglycerol + H2O = diacylglycerol + a carboxylate. (Gene Ontology, GO_0004806)

Link: http://amigo.geneontology.org/amigo/term/GO:0004806
Set type: molecular function

Genes (15):
AADAC, ABHD5, AOAH, LIPC, LIPE, LIPF, LIPG, LPL, PNLIP, PNLIPRP1, PNLIPRP2, PNLIPRP3, PNPLA2, PNPLA3, PNPLA4
